GOBP_NEGATIVE_REGULATION_OF_TELOMERE_MAINTENANCE
Mus musculus, MSigDB 2026.2.Mm, GO biological process

negative regulation of telomere maintenance

Exact source: GO:0032205

Members (34):
Nat10, Slx4, Hnrnpu, Terf1, Smg6, Rtel1, Tinf2, Pif1, Stn1, Parp1, Terf2ip, Tnks, Dcp2, Pot1a, Terf2, Tnks2, Ctc1, Nbn, Atm, Trp53, Gnl3l, Rad50, Ercc1, Mcrs1, Exosc10,
Ten1, Pml, Pinx1, Hnrnpa1, Pot1b, Tent4b, Acd, Ercc4, Src
